Disease: congenital muscular dystrophy with intellectual disability and severe epilepsy
Species: Homo sapiens
Database: GenCC gene-disease validity submissions
Identifier: MONDO:0014023

Genes (1):
- DPM2 (dolichyl-phosphate mannosyltransferase subunit 2, regulatory): limited (autosomal recessive, Ambry Genetics); moderate (autosomal recessive, ClinGen) PMID:9724629 PMID:10835346; strong (autosomal recessive, Labcorp Genetics (formerly Invitae)) PMID:23109149; supportive (autosomal recessive, Orphanet) PMID:23109149; 1 more
